Gene set: Tarsal tunnel syndrome
Species: Homo sapiens
Database: Enrichr library Rare Diseases AutoRIF ARCHS4 Predictions
Set type: genes associated with a disease
Resource: https://amp.pharm.mssm.edu/geneshot/

Genes (200):
A1BG, A1CF, ABCB11, ABCB4, ABCG8, ACOT12, ACOX2, ACSM2A, ACSM2B, ACSM5, ADH1A, ADH1B, ADH1C, ADH4, ADH6, AFM, AGT, AGXT, AGXT2, AKR1C4, ALB, ALDH1L1, ALDH4A1, AMBP, AMDHD1,
ANG, ANGPTL3, AOX1, APCS, APOA2, APOA5, APOC1, APOC2, APOC3, APOC4-APOC2, APOF, APOH, ARG1, ASGR2, BAAT, BHMT, BHMT2, C1R, C1RL, C1S, C2, C3, C3P1, C4A, C4B,
C4BPA, C5, C6, C8A, C8B, C9, CFB, CFH, CFHR1, CFHR2, CFHR3, CFHR4, CFHR5, CP, CPB2, CYP2A6, CYP2B6, CYP2C19, CYP2C8, CYP2C9, CYP2D6, CYP2E1, CYP4A11, CYP4A22, CYP4F3,
CYP8B1, DPYS, EHHADH, EPHX1, F10, F11, F12, F13B, F2, F5, F7, F9, FCN2, FCN3, FGA, FGB, FGG, FGL1, FMO3, FTCD, FURIN, G6PC1, GATM, GBP7, GC,
GCGR, GCKR, GJB1, GLUD1, GLYAT, GLYCTK, GNMT, GYS2, H6PD, HABP2, HAO1, HAO2, HGD, HGFAC, HMGCS2, HPD, HPN, HPR, HPX, HRG, HSD17B6, IGFALS, INHBC, ITIH1, ITIH3,
ITIH4, KLKB1, KNG1, LPA, LRG1, MASP2, MAT1A, MBL2, MST1, MTARC2, MTND4P20, NAT2, NR1I2, NUCB1, OGDHL, OIT3, ORM1, ORM2, OTC, PAH, PC, PCK1, PCYT2, PGLYRP2, PLG,
PLGLB2, PON1, PPP6R2, PROC, PRODH2, RBP4, RBP5, RGN, RP11-35N6.6, RP4-608O15.3, RP5-966M1.6, RXRA, SAA4, SARDH, SBF1, SDS, SEC16B, SERPINA1, SERPINA10, SERPINA4, SERPINC1, SERPIND1, SERPINF2, SERPING1, SHMT1,
SLC10A1, SLC22A1, SLC22A10, SLC22A7, SLC25A18, SLC25A47, SLC27A2, SLC2A2, SLC38A3, SLC38A4, SLCO1B1, TAT, TDO2, TF, TFR2, TMPRSS6, UGT1A1, UGT1A3, UGT1A4, UGT2B10, UGT2B4, UGT2B7, UPF1, UROC1, VTN
